Organism: Homo sapiens
Source: KEA3, GTEx.coexp library
Content: genes co-expressed with the kinase across GTEx samples

Co-expressed genes (300):
ABCA17P, ABHD1, ACR, ACRBP, ACRV1, ACTL7A, ACTL7B, ACTRT3, ADAD1, ADAM29, ADAM30, ADAM32, AGBL5, AKAP3, AMZ2, ANKRD18DP, ANKRD19P, ANKRD30BL, ANKRD45, ATP1A4, AZIN2, BAP1, BOD1L2, BSN-DT, BTG4,
C11orf97, C16orf90, C16orf95, C16orf96, C1orf94, C22orf31, C4orf17, CABYR, CALR3, CASC16, CATSPER4, CATSPERT, CATSPERZ, CCDC116, CCDC136, CCDC157, CCDC182, CCDC185, CCDC27, CCDC34, CCDC42, CCDC62, CCDC63, CCDC87, CCDC89,
CCDC91, CCER1, CCIN, CCNA1, CCNY, CDIPTOSP, CFAP107, CFAP184, CFAP206, CFAP210, CFAP276, CFAP53, CFAP97D1, CHCT1, CIMIP4, CMTM2, COPRS, CSMD2-AS1, CT62, CT75, DAB1-AS1, DAW1, DBIL5P, DCC, DDI1,
DDX25, DEUP1, DNAAF8, DNAJB3P, DNAL4, DPCD, DRC10, DRC2, DRC5, DRC7, DSCR9, DYNLRB2, EFCAB6, EPHA6, EQTN, ERICH2, ERICH3, ERICH6, F11-AS1, FAM181A, FAM186B, FAM217A, FAM221B, FAM229B, FAM47B,
FANCD2OS, FBXO24, FER1L6-AS2, FNDC11, FTMT, GALNTL5, GAPDHS, GARIN1B, GARIN5A, GARIN5B, GAS2L1P2, GGN, GIT1, GK2, GKAP1, GLIPR1L2, GPR137, GPX4, GRK4, GTSF1, GUCA1A, H1-7, HDGFL1, IFT22, IGSF11-AS1,
IL13, IRGC, ISLR2, IZUMO2, IZUMO4, KCNU1, KCTD13, KDM4D, KIF17, KIF2B, KIF9, KLHDC3, KLHDC9, KLHL10, KRT18P55, LEF1-AS1, LIAT1, LIN28B, LINC00347, LINC00658, LINC00927, LINC01095, LINC01304, LINC01471, LINC01664,
LINC02583, LINC02901, LKAAEAR1, LNP1, LRRC18, LRRC27, LRRC56, LRRC73, LRTOMT, LRWD1, LYZL1, LYZL2, LYZL4, MAEL, MARCHF10, MARCHF11, MCHR2-AS1, MEA1, MEIG1, MFF, MLF1, MORN2, MROH2B, NME5, NRAV,
NT5C1B, NUTM1, ODAD4, ODF2, OR2H1, OSCP1, PABPC3, PAPOLB, PCSK4, PCYT2, PDHA2, PDXK, PDZD9, PFN4, PGK2, PHACTR2-AS1, PHF7, PIAS2, PIERCE1, PIH1D2, PPP1R2B, PPP1R7, PRC1-AS1, PRKACG, PROCA1,
PRR19, PRR30, PRSS54, PRSS55, RAB11FIP5, RETREG2, RFPL3S, RFX4, RGSL1, RNF148, RNF151, ROPN1, ROPN1B, ROPN1L, RPL10L, RSPH6A, RUVBL2, SAMD15, SAXO1, SAXO5, SENP2, SEPTIN12, SLC22A14, SMKR1, SOX30,
SPA17, SPACA1, SPACA3, SPACA4, SPACA7, SPACA9, SPATA16, SPATA17, SPATA19, SPATA31C1, SPATA31C2, SPATA31F1, SPATA31G1, SPATA33, SPATA4, SPATA46, SPATA7, SPATS1, SPMAP2, SPMIP6, SPMIP7, SRPK2, SRSF12, SSMEM1, SSX2IP,
STKLD1, STPG1, SUN3, SUN5, SYCE1, SYCE3, TBATA, TBC1D21, TBC1D26, TBC1D28, TBPL1, TCP10L, TCP11, TEKT3, TEKT5, TEKTL1, TEX26, TEX29, TEX38, TEX51, TEX55, TLE4, TMCO2, TMEM191C, TMEM210,
TMEM270, TOMM34, TPD52L3, TRIM36, TSACC, TSBP1, TSGA13, TSKS, TSNAXIP1, TTC23L, TTC29, TTLL13, TULP2, UBL4B, WASF1, YBX2, YPEL1, ZC2HC1C, ZC3H11D, ZFHX2, ZMYND10, ZMYND12, ZNF571-AS1, ZNRF4, ZPBP

Kinase: HIPK4 (homeodomain interacting protein kinase 4)
